PMC4630370 F8
Homo sapiens, Enrichr library PFOCR Pathways 2023

Study: PMC4630370
Set type: genes read from a pathway figure of a published paper
Resource: https://pfocr.wikipathways.org/

Genes (11):
SKP1, MAP3K7, ETHE1, RELA, MAPK14, TRAF6, ITCH, COMMD1, SETD7, BTRC, MAP2K6
